Organism: Homo sapiens
Source: ChEA3 tissue library, breast
Content: genes co-expressed with the factor in samples of this tissue

Co-expressed genes (300):
HMBOX1, RP11-32B5.5, RP4-635A23.4, RP11-550A9.1, CST9LP1, RBM22P13, GRAMD4P5, UBE2Q2P16, AHCYP3, RPL21P116, AC110299.5, RP11-136I14.3, RP11-319C21.1, GJA6P, RP11-810O3.2, RP11-241K18.2, UBE2Q2P1, CDY1, SNRPCP1, ZNF33CP, CTD-2017C7.3, AC092651.1, RPL12P34, IGHV1-14, RP11-192M23.1,
TIPE1, CAV2, RP1-37E16.12, TEX11, AC013470.6, RP11-256K7.1, RP1-153P14.3, RP6-43L17.1, PROX2, WASHC2FP, RP11-346E8.1, RP11-214J9.1, UBQLN4P2, GIMD1, GNL3, GDAP1L1, HMGB1P20, MRPL49P1, GAPDHP75, RSU1P2, AC098828.3, TSACC, EEPD1, RP11-144G6.13, REC8,
SHCBP1L, AL031664.1, KRTAP24-1, GABRB2, COX7A2P2, ZNF540, RP11-713H12.1, AC125232.1, CYP4F25P, CTD-2290C23.1, BTN3A1, OR4E1, ZNF652P1, MRPS31P5, RPL7AP58, AC007238.1, PDZD9, TFAMP2, SHISAL2B, RPL34P34, PLEKHM3, LINC00933, IL2RA, AC004938.5, RPL23AP19,
SLC8B1, RP11-144L1.8, RPL21P13, USP47, RP11-328C8.2, ZNF273, C1orf141, PABPC1P5, RP11-771F20.1, RPL7AP11, CTD-2542C24.2, ZNF649, NDUFAF1, RP11-166B14.1, RPL7AP4, MRGPRX1, RPL31P28, RP11-90O23.1, AC006499.2, VPS28, CLUHP11, SERPINE3, RFTN1P1, RP11-242C24.2, RP11-696L21.2,
DNAJB7, RPL3P10, IMPG2, DPRXP1, ZNF678, DRC5, ZNF680P1, RPS2P44, HSP90AA2P, IGLL3P, RPL3P13, GAPDHP28, AC019129.1, CTD-3018O17.6, SEPTIN7P7, UCP3, RPL9P3, RP11-475E11.2, EEF1B2P1, TMPRSS7, FSCN1P1, TENT5C, POC1B, RP11-428L21.2, TBX6,
RP3-453I5.2, ICAM3, RPL3P8, CSRNP1, RP11-959F10.5, TSSK3, FAM227A, RPL7AP30, CYP3A43, GRID1, TEFM, FCRL3, KRT32, TMEM150B, RPL36AP51, AC007679.1, RP11-346D6.4, SUMO2P20, ZCCHC2, RPL3P3, RMND5A, PLA2G7, RP11-115L11.1, LYN, TWF2,
RPL3P12, PABPC1P3, SEPTIN7P6, RP11-77K12.7, GS1-393G12.13, ODAD4, BATF, SYDE2, IDSP1, FGFR1OP2P1, RP1L1, CTD-2158P22.1, HSPD1P2, RPL7AP26, RPL7AP71, AMYP1, ZNF781, TBCK, RPL29P25, ZNF782, TLR3, RP11-392P7.1, DSG4, RPL7AP14, NOL12,
SNRNP48, CTA-215D11.4, MED6, C4orf33, RPL9P32, ZNF728, PABPC1P4, PABPC1P7, DBF4B, MTPAP, PABPC3, KIF19, NARS1, RPS2P35, ANAPC1, RPL9P18, HSP90AA4P, TFEB, GUSBP5, AC016734.2, GAPDHP32, NDUFB4P11, EEF1A1P13, PABPC1P2, RPS2P24,
RP11-45H22.1, WBP2NL, RP13-15M17.1, TCEANC, TSC22D2, ZFAND2B, RPS6P25, DUTP2, GLYCTK, C12orf60, AC004129.9, KRR1, BLOC1S4, RP11-288H12.3, RAET1K, GCFC2, ACTR3BP2, CPO, SRL, SLFN5, GPR21, CCDC160, TNIP3, ZNF717, RSPO1,
MPHOSPH10, RPL9P28, GMEB1, RP3-347M6.1, TRPM1, RP1-182O16.2, RBKS, PEBP1P2, RP11-16L9.1, IWS1, KB-67B5.12, AP000343.1, IGHVII-23-1, RPL9P30, GPX6, RPL17P33, WNT9B, TUBB3P1, RP11-561N12.2, LRRC10, MRLN, LRRC49, NXNL1, CH17-60O17.11, IGHVII-44-2D,
ZNF724, ZNF730, PPP1R36, HNRNPH1P1, TMEM220, NLRC3, GAPDHP70, AC002400.1, HSFY1, RP11-529F4.1, HNRNPLP2, RORA, RP11-10F11.2, CTD-2213F21.1, STARD6, CYTH1, EEF1B2P3, CABP4, RP11-229M1.2, RPL3P6, OPRM1, RP11-182N22.7, RP11-280O24.3, CNTNAP5, ZMYM5,
FBXL6, TMEM170A, ZRANB3, FAM229A, FUT2BP, RP3-486D24.1, TRIM60, KLF2P2, OSBPL3, ZSCAN20, BRAP, ILKAP, AC004158.1, SMIM35, FDPSP7, HTR1D, UBE2Q2P2, ZNF17, CLECL1, AL365181.1, GAPDHP20, RP11-1348G14.1, PNPLA6, PKIG, PABPC1P1

Transcription factor: ZKSCAN5 (zinc finger with KRAB and SCAN domains 5)
